# extracellularly glycine-gated chloride channel activity

Organism: Xenopus tropicalis
Source: Gene Ontology annotations
Aspect: molecular function
Evidence codes: IBA biological aspect of ancestor; IEA electronic annotation

Enables the transmembrane transfer of a chloride ion by a channel that opens when glycine is bound by the channel complex or one of its constituent parts on the extracellular side of the plasma membrane.

Genes annotated directly: enables, IEA | contributes to, IBA (4):
glra1, glra2, glra3, glrb

Identifier: GO:0016934
Synonyms: extracellular-glycine-gated chloride channel activity
Parent terms: is a inhibitory extracellular ligand-gated monoatomic ion channel activity; is a chloride channel activity; is a extracellularly glycine-gated ion channel activity; is a ligand-gated monoatomic anion channel activity
